GO term: deadenylation-independent decapping of nuclear-transcribed mRNA
Species: Dictyostelium discoideum
Database: Gene Ontology annotations
Description: Cleavage of the 5'-cap of a nuclear-transcribed mRNA that is independent of poly(A) tail shortening.
Identifier: GO:0031087
Synonyms: deadenylylation-independent decapping
Parent terms: is a mRNA methylguanosine-cap decapping; part of nuclear-transcribed mRNA catabolic process, deadenylation-independent decay
Aspect: biological process
Evidence codes: IBA biological aspect of ancestor; IEA electronic annotation

Genes annotated directly (3):
- DDB_G0275005 (RING zinc finger-containing protein): involved in, IBA
- DDB_G0287243 (hypothetical protein): involved in, IBA
- DDB_G0288241 (hypothetical protein): involved in, IEA; IBA
